Organism: Homo sapiens
Source: Orphanet rare diseases and associated genes

Associated genes (2):
- NPC1 (NPC intracellular cholesterol transporter 1): disease-causing germline mutation(s), PMID:20301473
- NPC2 (NPC intracellular cholesterol transporter 2): disease-causing germline mutation(s), PMID:20301473

Disease: Niemann-Pick disease type C, adult neurologic onset
Identifier: ORPHA:216986
Parent terms: is a Niemann-Pick disease type C
